negative regulation of lymphocyte proliferation
Canis lupus familiaris, Gene Ontology annotations

Any process that stops, prevents or reduces the rate or extent of lymphocyte proliferation.

Identifier: GO:0050672
Synonyms: down regulation of lymphocyte proliferation; down-regulation of lymphocyte proliferation; downregulation of lymphocyte proliferation
Parent terms: is a negative regulation of mononuclear cell proliferation; is a regulation of lymphocyte proliferation; is a negative regulation of lymphocyte activation
Regulates: negatively regulates lymphocyte proliferation
Child terms with annotated genes: negative regulation of B cell proliferation (7); negative regulation of T cell proliferation (34)
Aspect: biological process
Evidence codes: IEA electronic annotation

Genes annotated directly (1):
- SOX11 (SRY-box transcription factor 11): involved in, IEA

Further genes annotated to more specific terms (38):
ZBTB7B, RC3H1, PRNP, LOC484314, BTLA, PLA2G5, PLA2G2F, VSIR, PDCD1LG2, TNFRSF14, TMEM131L, LOC119875990, ARG1, TYROBP, FOXJ1, SDC4, CEBPB, IL10, CD86, CD274, IL4I1, A0A8I3RXZ7, LOC106559612, PLA2G2D, IHH,
HAVCR2, ATM, VTCN1, FOXP3, CD80, BMP4, PRKAR1A, TNFRSF21, VSIG4, CRTAM, TNFRSF13B, GLMN, LGALS9
